Organism: Homo sapiens
Source: PanelApp Australia gene panels (green: diagnostic grade; amber: borderline; red: low evidence)

Genes on the panel (46):
- ANK2 (ankyrin 2): red, (monoallelic; Neurodevelopmental disorder (MONDO:0700092), gene-related) PMID:37195288
- ARHGEF9 (Cdc42 guanine nucleotide exchange factor 9): red, (x-linked; Developmental and epileptic encephalopathy 8, MIM# 300607) PMID:36117209
- BPTF (bromodomain PHD finger transcription factor): red, (monoallelic; Neurodevelopmental disorder with dysmorphic facies and distal limb anomalies, MIM# 617755)
- BRPF1 (bromodomain and PHD finger containing 1): green, (monoallelic; Intellectual developmental disorder with dysmorphic facies and ptosis, MIM# 617333) PMID:36117209 PMID:27939640
- CACNA1A (calcium voltage-gated channel subunit alpha1 A): green, (monoallelic; CACNA1A-related complex neurodevelopmental disorder (MONDO:0100254))
- CAMTA1 (calmodulin binding transcription activator 1): green, (monoallelic; Cerebellar dysfunction with variable cognitive and behavioural abnormalities (MIM#614756))
- CDK13 (cyclin dependent kinase 13): green, (monoallelic; Congenital heart defects, dysmorphic facial features, and intellectual developmental disorder, MIM# 617360) PMID:32345733 PMID:36599938
- CHD3 (chromodomain helicase DNA binding protein 3): green, (monoallelic; Snijders Blok-Campeau syndrome, MONDO:0032600) PMID:38366112
- DDX3X (DEAD-box helicase 3 X-linked): green, (x-linked; Intellectual developmental disorder, X-linked syndromic, Snijders Blok type, MIM# 300958) PMID:32345733 PMID:36117209
- DIP2C (DIP2 acetate--CoA ligase C (putative)): amber, (monoallelic; Neurodevelopmental disorder (MONDO:0700092), DIP2C-related) PMID:36117209 PMID:38421105
- EBF3 (EBF transcription factor 3): green, (monoallelic; Hypotonia, ataxia, and delayed development syndrome, MIM# 617330) PMID:32345733 PMID:28017372
- EHMT1 (euchromatic histone lysine methyltransferase 1): green, (monoallelic; Kleefstra syndrome 1 (MIM#610253))
- ERF (ETS2 repressor factor): amber, (monoallelic; Craniosynostosis 4, MIM# 600775) PMID:36117209 PMID:35761471
- FOXP1 (forkhead box P1): green, (monoallelic; intellectual disability-severe speech delay-mild dysmorphism syndrome (MONDO: 0013352)) PMID:34109629
- FOXP2 (forkhead box P2): green, (monoallelic; Speech-language disorder-1, MIM# 602081) PMID:36328423
- GNAI1 (G protein subunit alpha i1): green, (monoallelic; neurodevelopmental disorder with hypotonia, impaired speech, and behavioural abnormalities (MIM#619854)) PMID:39931922
- GNAO1 (G protein subunit alpha o1): amber, (monoallelic; Developmental and epileptic encephalopathy 17, MIM# 615473; Neurodevelopmental disorder with involuntary movements, MIM# 617493) PMID:32345733 PMID:35722775
- GNB1 (G protein subunit beta 1): red, (monoallelic; Intellectual developmental disorder, autosomal dominant 42, MIM# 616973) PMID:32345733
- HNRNPK (heterogeneous nuclear ribonucleoprotein K): red, (monoallelic; Au-Kline syndrome, MIM# 616580) PMID:36117209
- KAT6A (lysine acetyltransferase 6A): green, (monoallelic; Arboleda-Tham syndrome, MIM# 616268) PMID:35892268 PMID:38366112
- KDM5C (lysine demethylase 5C): green, (x-linked; Intellectual developmental disorder, X-linked syndromic, Claes-Jensen type, MIM# 300534) PMID:36117209 PMID:36434256
- MEIS2 (Meis homeobox 2): amber, (monoallelic; Cleft palate, cardiac defects, and impaired intellectual development, MIM# 600987) PMID:32345733 PMID:30055086
- MRTFB (myocardin related transcription factor B): amber, (monoallelic; Neurodevelopmental disorder (MONDO:0700092), MKL2-related) PMID:29463886 PMID:37013900
- PHF21A (PHD finger protein 21A): red, (monoallelic; Intellectual developmental disorder with behavioral abnormalities and craniofacial dysmorphism with or without seizures, MIM# 618725) PMID:36117209
- POGZ (pogo transposable element derived with ZNF domain): red, (monoallelic; White-Sutton syndrome, MIM# 616364) PMID:32345733 PMID:35052493
- PPP2R5D (protein phosphatase 2 regulatory subunit B'delta): green, (monoallelic; Intellectual developmental disorder 35 (MIM#616355)) PMID:41530369 PMID:39931922
- PURA (purine rich element binding protein A): red, (monoallelic; Neurodevelopmental disorder with neonatal respiratory insufficiency, hypotonia, and feeding difficulties, MIM# 616158) PMID:36117209
- RBFOX3 (RNA binding fox-1 homolog 3): amber, (monoallelic; Neurodevelopmental disorder (MONDO:0700092), RBFOX3-related) PMID:36117209 PMID:24039908
- SCN8A (sodium voltage-gated channel alpha subunit 8): green, (monoallelic; Cognitive impairment with or without cerebellar ataxia (MIM#614306)) PMID:41530369 PMID:39931922
- SET (SET nuclear proto-oncogene): green, (monoallelic; Intellectual developmental disorder, 58 (MIM#618106).) PMID:41530369 PMID:39931922
- SETBP1 (SET binding protein 1): green, (monoallelic; Intellectual developmental disorder, autosomal dominant 29, MIM# 616078) PMID:29463886 PMID:33907317
- SETD1A (SET domain containing 1A, histone lysine methyltransferase): green, (monoallelic; Neurodevelopmental disorder with speech impairment and dysmorphic facies, MIM# 619056) PMID:29463886 PMID:32346159
- SETD1B (SET domain containing 1B, histone lysine methyltransferase): red, (monoallelic; Intellectual developmental disorder with seizures and language delay, MIM# 619000) PMID:36117209
- SETD5 (SET domain containing 5): green, (monoallelic; Intellectual developmental disorder, 23 (MIM#615761)) PMID:41530369 PMID:39931922
- SHANK3 (SH3 and multiple ankyrin repeat domains 3): amber, (monoallelic; Phelan-McDermid syndrome, MIM# 606232) PMID:36117209 PMID:33293697
- SLC6A1 (solute carrier family 6 member 1): green, (monoallelic; Myoclonic-atonic epilepsy (MIM#616421) PMID:41530369 PMID:39931922
- SMARCA2 (SWI/SNF related BAF chromatin remodeling complex subunit ATPase 2): green, (monoallelic; Nicolaides-Baraitser syndrome (MIM#601358); Blepharophimosis-impaired intellectual development syndrome (MIM#619293)) PMID:41530369 PMID:39931922
- SPAST (spastin): red, (monoallelic; Spastic paraplegia 4, autosomal dominant, MIM# 182601) PMID:36117209
- TAOK2 (TAO kinase 2): red, (monoallelic; Neurodevelopmental disorder (MONDO:0700092), TAOK2-related) PMID:36117209
- TNRC6B (trinucleotide repeat containing adaptor 6B): amber, (monoallelic; Global developmental delay with speech and behavioral abnormalities, MIM# 619243) PMID:29463886 PMID:32152250
- TRIP12 (thyroid hormone receptor interactor 12): red, (monoallelic; Intellectual developmental disorder, autosomal dominant 49, MIM# 617752) PMID:36117209
- UPF2 (UPF2 regulator of nonsense mediated mRNA decay): red, (monoallelic; Neurodevelopmental disorder (MONDO:0700092), UPF2-related) PMID:32345733 PMID:31585809
- WDR5 (WD repeat domain 5): amber, (monoallelic; Neurodevelopmental disorder (MONDO:0700092), WDR5-related) PMID:29463886 PMID:36408368
- ZBTB18 (zinc finger and BTB domain containing 18): red, (monoallelic; Intellectual developmental disorder, autosomal dominant 22, MIM# 612337) PMID:36117209
- ZFHX4 (zinc finger homeobox 4): red, (monoallelic; Neurodevelopmental disorder (MONDO:0700092), ZFHX4-related) PMID:29463886 PMID:34461323
- ZNF142 (zinc finger protein 142): amber, (biallelic; Neurodevelopmental disorder with impaired speech and hyperkinetic movements, MIM# 618425) PMID:32345733 PMID:31036918

Panel: Speech apraxia
Childhood apraxia of speech (CAS; synonymous with speech apraxia/dyspraxia or verbal apraxia/dyspraxia) is a non-progressive neurodevelopmental disorder with a primary presentation of speech planning and programming disorder. CAS involves difficulty producing sequences of sounds with accuracy and correct prosody, resulting in poor speech intelligibility. Individuals with CAS typically have very delayed development of first spoken words. Other common co-occurring features may include fine and gross motor impairment, language impairment, learning difficulties, intellectual disability, autism and attention deficit hyperactivity disorder. Other associated features may include hypotonia, seizures, and facial dysmorphism/dysmorphology. PMID: 38366112 summarises three gene discovery cohort studies of individuals with CAS. Diagnostic yield ranged between 26-42%. The aetiology of CAS is complex. If an underlying monogenic condition is suspected, please also consider the Intellectual Disability, Genetic Epilepsy, Hereditary Spastic Paraplegia - paediatric, Dystonia and Ataxia panels among others, depending on the associated clinical features. We would like to thank Angela Morgan, Michael Hildebrand, Thomas Scerri, David Amor and team for their contribution to the development of this panel.
Parent terms: is a Neurology and neurodevelopmental disorders
